# ZNF681 (zinc finger protein 681)

Organism: Homo sapiens
Source: ChEA3, Enrichr query co-occurrence library
Content: the 300 genes that most often appear with the factor in gene lists submitted for enrichment analysis

Co-occurring genes (299):
ZNF85, ZNF43, ZNF675, ZNF493, ZNF91, ZNF100, ZNF254, ZNF107, ZNF253, ZNF737, ZNF626, ZNF682, ZNF117, ZNF93, EGR1, NCOA3, ZNF708, AURKB, ZNF738, HOOK1, ZNF429, ZNF680, ZNF492, ZNF92, ZNF678,
ZNF430, ZNF273, ZNF90, ZNF257, LRIG1, SERPINB8, PXDN, FZD9, ZNF486, CADPS2, ZNF714, ARHGAP42, ZNF300, ZNF320, CHEK2, ZNF506, FANCA, KIF20B, ZNF208, PTP4A3, ZNF141, ZNF528, ZNF519, FGFR1, KNTC1,
LCOR, ZNF415, DDR2, CPA4, HOOK2, ZNF83, SMIM29, POPDC1, ZNF431, TET1, PBX1, EXPH5, FAM111B, ZNF788P, ZNF138, ZNF28, PCDHB16, ADGRV1, DLGAP5, ZNF772, ATAD5, CENPE, CDCA2, CENPF, MKI67,
METAP2, SYTL2, CXCL10, ZNF260, RTKN2, EFNA2, ASPM, MRPL36, TOP2A, SGO2, CELSR1, HELLS, CHML, THBS1, PDE4DIP, CPAP, ZNF577, ZFP30, DACH1, SKA1, N4BP2, PCDHGA5, ANK3, VSIG2, POLR1G,
MYO5C, ZNF443, KIF11, KIF14, ZFP14, PKN1, RORA, AKAP12, MSH2, ZNF649, ZNF717, BUB1, PIGU, CDK6, LMO7, PDPK1, IQGAP2, CNTNAP2, ZNF667, ZNF701, ZNF610, KLF12, MELTF, CDC7, PEG10,
BLM, E2F7, ZNF439, ZNF726, POLR1B, CCNE2, BHLHE40, CKAP2, DLEC1, DPYSL2, HDAC9, SATB1, LMNB1, ZNF709, NBEA, GNPDA1, BRCA1, ALDH5A1, ZNF571, ZNF468, ZNF391, COLEC11, KCNMB3, RAD51AP1, KIF15,
CYFIP2, CDK1, ZNF850, CHD6, FOS, ZNF880, ZNF813, TMT1A, KMT2C, ZIK1, XK, NUF2, ZSCAN18, PIK3R1, CENPK, ZNF568, ITM2C, NEBL, DCLK1, MTUS1, TMPO, ZNF480, ZNF594, ZNF695, ZNF292,
ATP8A1, XRCC2, SORL1, SYT1, ESCO2, ZNF585B, TP53INP1, ZNF347, FAT4, SMC2, ZNF711, ZGRF1, ZNF718, ZNF471, IGSF3, GBP3, CITED2, ABCB1, MYBL2, PLK4, CDC20, MYB, SENP7, GLDC, CACNA1A,
ARRDC4, HMGB2, TTK, DEPDC1B, ZNF331, ZNF420, RESF1, NREP, ZNF256, EXO1, TOX, DNA2, SLAIN1, WDHD1, ZNF566, TICRR, PRIM2, DSEL, DNMT3B, MCM10, FREM2, CCND2, HYDIN, SCML2, BCL11A,
CBX5, SOAT2, ZNF595, CYP21A2, RALGPS2, KIF5C, FNBP1L, STMN1, DOP1B, SEMA6A, ZNF665, SGK3, SLC16A14, RBL1, MEST, PDZD2, ZNF345, GINS1, IGF2BP3, FAT3, ENPP5, DSG2, DOCK8, ZNF793, RIPOR2,
MCM3, IQGAP3, NPNT, FRAS1, CCNE1, CRISPLD2, ELOVL7, PCDH9, SACS, SELENOP, ESPL1, ZNF529, ZNF124, MYBL1, KNL1, CDCA7, PRKCSH, GNG4, NELL2, CD200, SLC5A3, ZNF567, SPC25, HECA, NUP210,
PLBD1, STOX1, SOCS2, PDE4D, DCP2, ZNF578, ZNF404, MCM8, DPP4, ZFP37, AUTS2, RFC3, ZFP28, NRCAM, RYR2, SCAMP1, DSC3, ZNF33A, ZNF607, ZNF736, SAMD9, ZNF844, CXCR4, FMO4
